Organism: Homo sapiens
Source: Orphanet rare diseases and associated genes

Associated genes (2):
- WT1 (WT1 transcription factor): part of a fusion gene
- EWSR1 (EWS RNA binding protein 1): part of a fusion gene

Disease: Desmoplastic small round cell tumor
An aggressive soft tissue cancer that typically arises in serous lined surfaces of the abdominal or pelvic peritoneum, and spreads to the omentum, lymph nodes and hematogenously disseminates especially to the liver. Extraserous primary location has been reported in exceptional cases.
Identifier: ORPHA:83469
Parent terms: is a Primary malignant peritoneal tumor; is a Soft tissue sarcoma; is a Pediatric soft tissue sarcoma
